Organism: Homo sapiens
Source: Harmonizome dataset GO Cellular Component Annotations 2025
Set type: cellular component
Association: gene-cellular component associations from curated gene annotations
Measurement: association by literature curation

Genes (52):
- AKAP6 (A-kinase anchoring protein 6)
- ASPH (aspartate beta-hydroxylase)
- ATP2A1 (ATPase sarcoplasmic/endoplasmic reticulum Ca2+ transporting 1)
- CACHD1 (cache domain containing 1)
- CACNA1A (calcium voltage-gated channel subunit alpha1 A)
- CACNA1B (calcium voltage-gated channel subunit alpha1 B)
- CACNA1C (calcium voltage-gated channel subunit alpha1 C)
- CACNA1D (calcium voltage-gated channel subunit alpha1 D)
- CACNA1E (calcium voltage-gated channel subunit alpha1 E)
- CACNA1F (calcium voltage-gated channel subunit alpha1 F)
- CACNA1G (calcium voltage-gated channel subunit alpha1 G)
- CACNA1H (calcium voltage-gated channel subunit alpha1 H)
- CACNA1S (calcium voltage-gated channel subunit alpha1 S)
- CACNA2D1 (calcium voltage-gated channel auxiliary subunit alpha2delta 1)
- CACNA2D2 (calcium voltage-gated channel auxiliary subunit alpha2delta 2)
- CACNA2D3 (calcium voltage-gated channel auxiliary subunit alpha2delta 3)
- CACNA2D4 (calcium voltage-gated channel auxiliary subunit alpha2delta 4)
- CACNB1 (calcium voltage-gated channel auxiliary subunit beta 1)
- CACNB2 (calcium voltage-gated channel auxiliary subunit beta 2)
- CACNB3 (calcium voltage-gated channel auxiliary subunit beta 3)
- CACNB4 (calcium voltage-gated channel auxiliary subunit beta 4)
- CACNG3 (calcium voltage-gated channel auxiliary subunit gamma 3)
- CACNG6 (calcium voltage-gated channel auxiliary subunit gamma 6)
- CACNG7 (calcium voltage-gated channel auxiliary subunit gamma 7)
- CACNG8 (calcium voltage-gated channel auxiliary subunit gamma 8)
- CALM1 (calmodulin 1)
- CALM2 (calmodulin 2)
- CALM3 (calmodulin 3)
- CASQ2 (calsequestrin 2)
- ENTHD1 (ENTH domain containing 1)
- FKBP1B (FKBP prolyl isomerase 1B)
- MCU (mitochondrial calcium uniporter)
- MCUB (mitochondrial calcium uniporter dominant negative subunit beta)
- MICU1 (mitochondrial calcium uptake 1)
- MICU2 (mitochondrial calcium uptake 2)
- MICU3 (mitochondrial calcium uptake 3)
- ORAI1 (ORAI calcium release-activated calcium modulator 1)
- PDE4B (phosphodiesterase 4B)
- PDE4D (phosphodiesterase 4D)
- PKD1 (polycystin 1, transient receptor potential channel interacting)
- PKD1L1 (polycystin 1 like 1, transient receptor potential channel interacting)
- PKD2L1 (polycystin 2 like 1, transient receptor potential cation channel)
- PRKCA (protein kinase C alpha)
- PTPRA (protein tyrosine phosphatase receptor type A)
- RYR1 (ryanodine receptor 1)
- RYR2 (ryanodine receptor 2)
- RYR3 (ryanodine receptor 3)
- SESTD1 (SEC14 and spectrin domain containing 1)
- SMDT1 (single-pass membrane protein with aspartate rich tail 1)
- STAC3 (SH3 and cysteine rich domain 3)
- TRPC4 (transient receptor potential cation channel subfamily C member 4)
- TRPC5 (transient receptor potential cation channel subfamily C member 5)

Gene list: calcium channel complex
An ion channel complex through which calcium ions pass. (Gene Ontology, GO_0034704)
Link: http://amigo.geneontology.org/amigo/term/GO:0034704
